Organism: Bos taurus
Source: Gene Ontology annotations
Aspect: molecular function
Evidence codes: IBA biological aspect of ancestor; IEA electronic annotation; ISS sequence or structural similarity

Genes annotated directly (2):
- HYAL2 (hyaluronidase 2): enables, ISS; IBA
- HYAL3 (hyaluronidase 3): enables, IEA

GO term: hyaluronoglucuronidase activity
Catalysis of the random hydrolysis of 1,3-linkages between beta-D-glucuronate and N-acetyl-D-glucosamine residues in hyaluronate.
Identifier: GO:0033906
Parent terms: is a glucuronidase activity
